Organism: Bos taurus
Source: Gene Ontology annotations
Aspect: biological process
Evidence codes: IBA biological aspect of ancestor; IEA electronic annotation

Genes annotated directly (3):
- BST1 (bone marrow stromal cell antigen 1): involved in, IEA
- EMP2 (epithelial membrane protein 2): involved in, IBA
- THY1 (Thy-1 cell surface antigen): involved in, IEA

Further genes annotated to more specific terms (59):
- ABL1 (ABL proto-oncogene 1, non-receptor tyrosine kinase)
- ACTG1 (actin gamma 1)
- ACVRL1 (activin A receptor like type 1)
- ADAM15 (ADAM metallopeptidase domain 15)
- AJAP1 (adherens junctions associated protein 1)
- ANKRD28 (ankyrin repeat domain 28)
- APOD (apolipoprotein D)
- BCL6 (BCL6 transcription repressor)
- CDKN2A (cyclin dependent kinase inhibitor 2A)
- CIB1 (calcium and integrin binding 1)
- COL16A1 (collagen type XVI alpha 1 chain)
- DLC1 (DLC1 Rho GTPase activating protein)
- DMTN (dematin actin binding protein)
- DUSP3 (dual specificity phosphatase 3)
- EFEMP2 (EGF containing fibulin extracellular matrix protein 2)
- EFNA5 (ephrin A5)
- EPHA3 (EPH receptor A3)
- FERMT1 (FERM domain containing kindlin 1)
- FUT1 (fucosyltransferase 1)
- GDPD2 (glycerophosphodiester phosphodiesterase domain containing 2)
- GPM6B (glycoprotein M6B)
- GREM1 (gremlin 1, DAN family BMP antagonist)
- GSK3B (glycogen synthase kinase 3 beta)
- HOXA7 (homeobox A7)
- HRG (histidine rich glycoprotein)
- ITGB1BP1 (integrin subunit beta 1 binding protein 1)
- JAG1 (jagged canonical Notch ligand 1)
- JUP (junction plakoglobin)
- KDR (kinase insert domain receptor)
- LDB1 (LIM domain binding 1)
- MACF1 (microtubule actin crosslinking factor 1)
- MMP12 (matrix metallopeptidase 12)
- MYOC (myocilin)
- NRP1 (neuropilin 1)
- OSBPL3 (oxysterol binding protein like 3)
- PEAK1 (pseudopodium enriched atypical kinase 1)
- PHLDB2 (pleckstrin homology like domain family B member 2)
- PLAU (plasminogen activator, urokinase)
- PLEKHA2 (pleckstrin homology domain containing A2)
- PLET1 (placenta expressed transcript 1)
- PLPP3 (phospholipid phosphatase 3)
- PPM1F (protein phosphatase, Mg2+/Mn2+ dependent 1F)
- PTK2B (protein tyrosine kinase 2 beta)
- PTPRJ (protein tyrosine phosphatase receptor type J)
- RAC1 (Rac family small GTPase 1)
- RASA1 (RAS p21 protein activator 1)
- RHOD (ras homolog family member D)
- RIN2 (Ras and Rab interactor 2)
- RNF7 (ring finger protein 7)
- ROCK1 (Rho associated coiled-coil containing protein kinase 1)
- S100A10 (S100 calcium binding protein A10)
- SEMA3E (semaphorin 3E)
- SFRP1 (secreted frizzled related protein 1)
- SKAP1 (src kinase associated phosphoprotein 1)
- TEK (TEK receptor tyrosine kinase)
- THBS1 (thrombospondin 1)
- UTRN (utrophin)
- VEGFA (vascular endothelial growth factor A)
- WNT4 (Wnt family member 4)

GO term: regulation of cell-matrix adhesion
Any process that modulates the frequency, rate or extent of attachment of a cell to the extracellular matrix.
Identifier: GO:0001952
Parent terms: is a regulation of cell-substrate adhesion
Regulates: regulates cell-matrix adhesion
Child terms with annotated genes: negative regulation of cell-matrix adhesion (20); positive regulation of cell-matrix adhesion (30); regulation of focal adhesion assembly (35); regulation of endothelial cell-matrix adhesion (4); regulation of smooth muscle cell-matrix adhesion (3)
